vitamin D 25-hydroxylase activity
Macaca mulatta, Gene Ontology annotations

Catalysis of the reaction: calciol (vitamin D3) + reduced [NADPH--hemoprotein reductase] + O2 = calcidiol + oxidized [NADPH--hemoprotein reductase] + H2O + H+.

Identifier: GO:0030343
Synonyms: cholecalciferol 25-hydroxylase activity; vitamin D3 25-hydroxylase activity
Parent terms: is a steroid hydroxylase activity
Aspect: molecular function
Evidence codes: IBA biological aspect of ancestor; IEA electronic annotation

Genes annotated directly (3):
- CYP24A1 (cytochrome P450 family 24 subfamily A member 1): enables, IEA
- CYP27A1 (cytochrome P450 family 27 subfamily A member 1): enables, IEA; IBA
- CYP2R1 (cytochrome P450 family 2 subfamily R member 1): enables, IBA; IEA
